# PVDL

Organism: Caenorhabditis elegans
Source: WormBase anatomy annotations

Neuron, lateral process adjacent to excretory canal

Genes expressed here (74):
- npr-2 (G-protein coupled receptors family 1 profile domain-containing protein): WBPaper00046166 | enriched, WBPaper00065841
- egl-43 (Zinc finger protein egl-43): WBPaper00003422 | enriched, WBPaper00065841
- dop-3 (Dopamine receptor 3): WBPaper00024527 | enriched, WBPaper00065841
- lgc-12 (Ligand-Gated ion Channel): WBPaper00044839 | enriched, WBPaper00065841
- kcnl-1 (Calmodulin-binding domain-containing protein): WBPaper00061002 | enriched, WBPaper00065841
- nlg-1 (Carboxylesterase type B domain-containing protein;Neuroligin-1): WBPaper00035615; WBPaper00038444
- flp-22 (SPSAKWMRF-amide 3): WBPaper00024197
- max-2 (Serine/threonine-protein kinase max-2;non-specific serine/threonine protein kinase): WBPaper00028729
- exoc-8 (Exocyst component Exo84 C-terminal domain-containing protein;PH domain-containing protein): WBPaper00048568
- noca-2 (EF-hand domain-containing protein): WBPaper00064679
- unc-32 (V-type proton ATPase 116 kDa subunit a 1): WBPaper00004601
- mec-17 (Alpha-tubulin N-acetyltransferase 1;N-acetyltransferase domain-containing protein): enriched, WBPaper00065841 | uncertain, WBPaper00054879
- mec-9 (Kunitz/Bovine pancreatic trypsin inhibitor domain protein): WBPaper00002379 | enriched, WBPaper00065841
- gab-1 (Gamma-aminobutyric acid receptor subunit beta): WBPaper00050266 | enriched, WBPaper00065841
- oig-8 (Ig-like domain-containing protein): WBPaper00051345 | enriched, WBPaper00065841
- top-1 (DNA topoisomerase 1): WBPaper00040927
- pkc-1 (Protein kinase C;Protein kinase C-like 1B): WBPaper00001919
- srab-12 (Serpentine Receptor, class AB (class A-like)): WBPaper00024667
- degt-1 (Acid-sensing ion channel 1): WBPaper00036335
- catp-8 (putative manganese-transporting ATPase catp-8): WBPaper00060223; WBPaper00061583
- hsp-4 (Endoplasmic reticulum chaperone BiP homolog;Heat shock 70 kDa protein D): WBPaper00046895
- F49H12.4 (uncharacterized protein): WBPaper00031532; WBPaper00040955 | enriched, WBPaper00065841
- glr-4 (GLutamate Receptor family (AMPA)): WBPaper00004567; WBPaper00060815 | enriched, WBPaper00065841
- fmi-1 (Cadherin EGF LAG seven-pass G-type receptor fmi-1): WBPaper00037648
- goa-1 (Guanine nucleotide-binding protein G(o) subunit alpha): WBPaper00002141
- tiam-1 (DH domain-containing protein): WBPaper00036375; WBPaper00041074 | enriched, WBPaper00065841
- inx-12 (Innexin-12): WBPaper00034741
- nlp-11 (Neuropeptide-like peptide 11): WBPaper00004975
- chdp-1 (Calponin homology domain-containing protein): WBPaper00064654
- npr-12 (G-protein coupled receptors family 1 profile domain-containing protein): WBPaper00053516
- rab-10 (Ras-related protein Rab-10): WBPaper00048568
- coq-8 (Atypical kinase coq-8, mitochondrial): WBPaper00027036
- asic-1 (Degenerin-like protein asic-1): WBPaper00064563 | enriched, WBPaper00065841
- mec-3 (Mechanosensory protein 3): WBPaper00001237; WBPaper00060123; WBPaper00060815 | enriched, WBPaper00065841
- trpa-1 (Ion transport domain-containing protein;Transient receptor potential cation channel subfamily A member 1 homolog): WBPaper00029313
- unc-86 (Transcription factor unc-86): WBPaper00001357; WBPaper00060123; WBPaper00060815
- ocr-2 (Ion transport domain-containing protein): WBPaper00060815
- lgc-53 (Neur_chan_memb domain-containing protein): WBPaper00050525
- inpp-5K (Inositol polyphosphate 5-phosphatase): WBPaper00054995
- deg-3 (Acetylcholine receptor subunit alpha-type deg-3): WBPaper00002167 | enriched, WBPaper00065841
- mec-7 (Tubulin beta-1 chain): WBPaper00001829; WBPaper00002018
- ser-2 (G-protein coupled receptors family 1 profile domain-containing protein;Tyramine receptor Ser-2): WBPaper00006180; WBPaper00060815 | enriched, WBPaper00065841
- hmbx-1 (Homeobox-containing protein 1): WBPaper00060123 | enriched, WBPaper00065841
- lgc-37 (Ligand-Gated ion Channel): WBPaper00050266 | enriched, WBPaper00065841
- mec-10 (Degenerin mec-10): WBPaper00001871; WBPaper00036335 | enriched, WBPaper00065841
- exl-1 (Chloride intracellular channel exl-1): WBPaper00027655 | enriched, WBPaper00065841
- unc-7 (Innexin;Innexin unc-7): WBPaper00034741
- lin-41 (Protein lin-41): WBPaper00061922
- exc-7 (RRM domain-containing protein): WBPaper00058767
- unc-62 (Homeobox protein unc-62): WBPaper00048777; WBPaper00060123
- bicd-1 (Protein bicaudal D homolog): WBPaper00037977; WBPaper00055360
- flp-4 (FMRF-Like Peptide): WBPaper00024197; WBPaper00055360 | enriched, WBPaper00065841
- dsc-1 (Homeobox protein dsc-1): WBPaper00026870
- egl-46 (Transcription factor egl-46): WBPaper00004624; WBPaper00006247; WBPaper00045993 | enriched, WBPaper00065841
- pezo-1 (Piezo-type mechanosensitive ion channel component 1): WBPaper00062438
- eat-4 (Major facilitator superfamily (MFS) profile domain-containing protein;putative vesicular glutamate transporter eat-4): WBPaper00003349; WBPaper00044482; WBPaper00060815
- nlp-12 (Neuropeptide-Like Protein): WBPaper00058871
- osm-9 (Ion transport domain-containing protein): WBPaper00002930
- del-1 (Amiloride-sensitive sodium channel subunit alpha;Degenerin del-1): WBPaper00058871 | enriched, WBPaper00065841
- tyra-2 (Tyramine receptor tyra-2): WBPaper00026606
- hpo-30 (Clc-like protein): WBPaper00043988; WBPaper00048568 | enriched, WBPaper00065841
- des-2 (Acetylcholine receptor DES-2-like protein;Acetylcholine receptor subunit alpha-type des-2): WBPaper00003338 | enriched, WBPaper00065841
- sax-3 (Protein sax-3): WBPaper00055911
- nhr-111 (Nuclear hormone receptor family member nhr-111): WBPaper00041200
- mec-19 (uncharacterized protein): WBPaper00040420 | enriched, WBPaper00065841
- kpc-1 (Furin-like protease kpc-1): WBPaper00045755 | enriched, WBPaper00065841
- mec-6 (Mechanosensory abnormality protein 6): WBPaper00005591
- dma-1 (LRRCT domain-containing protein): WBPaper00040470; WBPaper00048568; WBPaper00055360; 1 more | enriched, WBPaper00065841
- dip-2 (AMP-dependent synthetase/ligase domain-containing protein;DMAP1-binding domain-containing protein): WBPaper00055562
- dop-1 (Dopamine receptor 1): WBPaper00024527 | enriched, WBPaper00065841
- lin-39 (Homeobox protein lin-39): WBPaper00060123; WBPaper00062521 | enriched, WBPaper00065841
- mir-124 (ncRNA): WBPaper00035973
- fkh-8 (Forkhead box protein pes-1): WBPaper00065747
- sax-7 (Fibronectin type-III domain-containing protein;Neuroglian): WBPaper00055911

Genes expressed here: WBPaper00036375 (7):
- erm-1 (Moesin/ezrin/radixin homolog 1)
- casy-1 (Calsyntenin C-terminal domain-containing protein;Secreted calsyntenin-1)
- egl-3 (Neuroendocrine convertase 2)
- frm-8 (FERM and PDZ domain-containing protein 4)
- frm-4 (FERM domain-containing protein)
- atg-18 (Autophagy-related protein 18)
- paqr-1 (Adiponectin receptor protein 1;Progestin and adipoQ receptor-like protein 1)

Genes expressed here: WBPaper00046432 (12):
- cgh-1 (ATP-dependent RNA helicase cgh-1)
- cpb-3 (Cytoplasmic polyadenylation element-binding protein 3)
- dcr-1 (Death-promoting deoxyribonuclease)
- ddx-17 (RNA helicase)
- larp-5 (HTH La-type RNA-binding domain-containing protein)
- mbl-1 (Muscleblind-like protein)
- mtr-4 (mRNA transport homolog 4)
- rbm-39 (RRM domain-containing protein)
- rsp-3 (putative splicing factor, arginine/serine-rich 3)
- rsp-6 (putative splicing factor, arginine/serine-rich 6)
- set-2 (Histone-lysine N-methyltransferase set-2)
- sup-26 (RRM domain-containing protein)

Genes expressed here: WBPaper00060123 (16):
ceh-100 ceh-18 ceh-20 ceh-21 ceh-30 ceh-38 ceh-39 ceh-41 ceh-44 ceh-48 ceh-58 ceh-74 ceh-82 ceh-88 ceh-89 zfh-2

Genes expressed here: enriched, WBPaper00065841 (170):
acp-2 acp-7 acr-17 acr-24 aman-3 apx-1 aqp-6 B0507.3 B0507.9 bgnt-1.2 C01G5.25 C03A3.1 C05D10.4 C06C3.3 C06C3.4 C06E4.2 C07E3.10 C08G5.6 C44H4.8 C45B11.6 C45B11.7 C54D10.5 cah-2 cal-1 cas-1
cex-2 clh-1 col-115 cpg-23 cpna-4 cyp-43A1 D1022.9 D2023.3 ddr-1 decr-1.3 del-2 dgk-5 dhs-18 dur-1 egl-23 elp-1 F11E6.6 F13B9.10 F15G9.1 F16B3.3 F18A11.5 F19D8.2 F20D6.8 F22E5.13 F22F7.8
F32B5.2 F35D11.1 F36H9.7 F49D11.3 F49D11.4 F49E10.4 F49H12.3 F52H2.3 F58A6.2 F58H1.7 fbxa-105 fbxa-14 fbxc-41 fmil-1 frpr-12 fut-1 gbb-2 gcy-37 glb-11 glb-13 glb-24 glb-9 glr-8 H10D18.6 H37A05.4
hot-4 idpa-1 K02D3.2 K07C10.3 K08F8.7 kcnl-4 kqt-1 lgc-30 lgc-40 lgc-41 lgc-42 lge-1 linc-15 linc-40 M01H9.10 M01H9.4 M03A1.8 M03E7.1 max-1 mct-3 mps-1 mtcl-1 mtd-1 nlp-45 nlp-50
nlp-58 npr-32 npr-37 npr-43 npr-6 nssp-11 nssp-3 nssp-40 nssp-56 nssp-83 ntr-2 nyn-3 octr-1 odr-2 paqr-3 pes-7 pup-3 rabr-2 rin-1 rnp-9 scd-1 shw-3 snt-6 spp-11 sprr-2
srab-9 srg-69 srh-74 srlf-27 strt-10 sul-3 T03F6.4 T04B2.3 T05C12.1 T05C12.11 T05F1.8 T10H10.2 T28D9.16 talp-3 twk-12 twk-14 twk-49 tyra-3 unc-58 valv-1 ver-4 vpat-1 wrt-9 Y102E9.6 Y113G7A.14
Y17D7B.7 Y17D7C.9 Y22D7AR.3 Y39A3B.1 Y40B10A.9 Y45F3A.5 Y47H9C.8 Y48G10A.6 Y50E8A.12 Y51H7BR.8 Y73B6BL.270 Y75B8A.44 Y82E9BL.18 ZC449.1 ZC449.8 zig-1 ZK673.1 ZK813.4 ZK899.7 ztf-11

Identifier: WBbt:0004090
Parent terms: is a posterior lateral left ganglion; is a PVD
